Organism: Mus musculus
Source: MSigDB 2026.2.Mm, Mammalian Phenotype Ontology

Members (24):
Lnx1, Siglecg, Ptpn6, Ebf1, Rorc, Klhl14, Spi1, Pik3ap1, Pnp, Itgb2, Prkdc, Tnip1, Pik3r1, Rac2, Card11, Irf8, Xrcc5, Stk4, Jak3, Rasgrp1, Ptprc, Cd6, Lta, Klhl6

Gene list: MP_INCREASED_B_1B_CELL_NUMBER
greater number of the B-1 B cell subset not bearing the CD5 surface marker, but having other phenotypic attributes of a B-1 B cell
Exact source: MP:0008169
